# Immature stem cell, Brain

Organism: Mus musculus
Source: CellMarker 2.0
Tissue: Brain
Condition: normal

Marker genes (3):
- L1cam (L1 cell adhesion molecule): experiment (PMID 33890853)
- Ncam1 (neural cell adhesion molecule 1): experiment (PMID 33890853)
- Ngfr (nerve growth factor receptor (TNFR superfamily, member 16)): experiment (PMID 33890853)

Papers: Transcriptional profiling of mouse peripheral nerves to the single-cell level to build a sciatic nerve ATlas (SNAT). eLife 2021 (PMID 33890853)
